# adaptive immune response

Organism: Gallus gallus
Source: Gene Ontology annotations
Aspect: biological process
Evidence codes: IBA biological aspect of ancestor; IEA electronic annotation; IMP mutant phenotype

An immune response mediated by cells expressing specific receptors for antigens produced through a somatic diversification process, and allowing for an enhanced secondary response to subsequent exposures to the same antigen (immunological memory).

Genes annotated directly (4):
- CTSH (cathepsin H): involved in, IBA; IEA
- SYK (spleen associated tyrosine kinase): involved in, IMP PMID:9697839; IBA
- TNFRSF21 (TNF receptor superfamily member 21): involved in, IBA; IEA
- TXK (TXK tyrosine kinase): involved in, IBA; IEA

Genes annotated directly: involved in, IEA (7):
A0A8V0XN35, CD7, JCHAIN, NFKBIZ, RIPK2, RTKN2, TNFRSF11A

Genes annotated directly: involved in, IBA (19):
- A0A8V0Y5K4
- A0A8V0Y5L9
- A0A8V0YIF6
- A0A8V0YIQ0
- BCL10 (BCL10 immune signaling adaptor)
- BMX (BMX non-receptor tyrosine kinase)
- BTK (Bruton tyrosine kinase)
- IFNA3 (interferon)
- IFNKL1 (interferon kappa-like 1)
- IFNW1 (interferon omega 1)
- IL18R1 (interleukin 18 receptor 1)
- INFG (interferon gamma)
- ITK (IL2 inducible T-cell kinase)
- LOC100858177 (interferon type A1/A2-like)
- LOC121106526 (interferon type A1/A2-like)
- LOC768614 (interferon type A3-like)
- LOC776018 (interferon type A1/A2-like)
- RAG1 (recombination activating 1)
- TEC (tec protein tyrosine kinase)

Further genes annotated to more specific terms (92):
A0A1D5PIR0, A0A8V0XA34, A0A8V0XA79, A0A8V0XA97, A0A8V0XAD3, A0A8V0XDT2, A0A8V0XE11, A0A8V0XE86, A0A8V0XE96, A0A8V0XEJ0, A0A8V0XEJ5, A0A8V0XGU7, A0A8V0XH58, A0A8V0XJY0, A0A8V0XKS3, A0A8V0XKX6, A0A8V0XKY1, A0A8V0XL67, A0A8V0XL71, A0A8V0XL81, A0A8V0YTA4, A0A8V0YZ20, A0A8V0YZA1, A0A8V0YZN7, A0A8V0YZP4,
A0A8V0YZS7, A0A8V0YZX2, A0A8V0YZX3, A0A8V0Z0H2, A0A8V0Z0Z1, A0A8V0Z212, A0A8V0Z6S0, A0A8V0Z7M0, A0A8V0ZXR0, A0A8V0ZXT0, A0A8V0ZYR1, A0A8V1A2X7, A0A8V1A2Y7, A0A8V1A3P2, A0A8V1A3W0, A0A8V1A609, A0A8V1A7S7, A0A8V1AB17, BACH2, BCL6, C1QA, C1S, CARD9, CD40, CD81,
CD8A, CRCBL, CSF2RB, CTSC, EMP2, ENTPD7, HSPD1, IL10, IL17RA, IL2RB, IL9R, IRF4, JAG1, KIAA1841, LOC100857817, LOC107049158, LOC107049168, LOC107053306, LOC107053324, LOC121106473, LOC121106480, LOC121110775, LOC121110778, LOC121113232, LOC121113234,
LOC124416945, LOC124417056, MSH2, MTOR, MYO1G, NBN, NOTCH1, P01875, P20763, PRF1, RFTN1, RNF8, STAT3, STAT4, STX11, TBX21, ZBTB46

Identifier: GO:0002250
Synonyms: acquired immune response; immune memory response
Parent terms: is a immune response
Child terms with annotated genes: adaptive immune response based on somatic recombination of immune receptors built from immunoglobulin superfamily domains (94); primary adaptive immune response (1)
